Organism: Homo sapiens
Source: DisGeNET, all sources
Class: Disease or Syndrome

Score 0.3 or more (7):
- CACNA1A (calcium voltage-gated channel subunit alpha1 A)
- GABRB3 (gamma-aminobutyric acid type A receptor subunit beta3)
- JRK (Jrk helix-turn-helix protein)
- CACNA1H (calcium voltage-gated channel subunit alpha1 H)
- CACNA2D2 (calcium voltage-gated channel auxiliary subunit alpha2delta 2)
- KCNK9 (potassium two pore domain channel subfamily K member 9)
- EFHC1 (EF-hand domain containing 1)

Disease: Akinetic Petit Mal
UMLS: C0001890
